Organism: Homo sapiens
Source: Harmonizome dataset HMDB Metabolites of Enzymes
Set type: metabolite
Association: protein-metabolite associations by manual literature curation
Measurement: association by literature curation

Genes (156):
AASDH, ACAA1, ACAA2, ACAD10, ACAD11, ACAD8, ACAD9, ACADL, ACADM, ACADS, ACADSB, ACADVL, ACBD3, ACBD4, ACBD5, ACBD6, ACBD7, ACER1, ACER2, ACOT1, ACOT11, ACOT2, ACOT4, ACOT7, ACOT8,
ACOT9, ACOX1, ACOX2, ACOX3, ACOXL, ACSBG1, ACSBG2, ACSF2, ACSF3, ACSL1, ACSL3, ACSL4, ACSL5, ACSL6, ACSM1, ACSM2A, ACSM2B, ACSM3, ACSM4, ACSM5, ACSM6, ACY1, ACY3, ACYP1, ACYP2,
AGPAT1, AGPAT2, AGPAT3, AGPAT4, AGPAT5, ALDH6A1, ASAH1, ASAH2, ASAH2B, ASPA, ASPG, AWAT1, AWAT2, BAAT, BCHE, BCKDHA, BCKDHB, BRD1, CEL, CES1, CES2, CES3, CES5A, CLC, CPT1B,
DBI, DBT, DGAT1, DGAT2, DGAT2L6, ECI2, FABP2, FABP3, FAR1, FAR2, FASN, GCDH, GLYAT, GLYATL1, GLYATL2, GNPAT, GPAM, GPAT2, GPAT3, GPAT4, HADHA, HADHB, HIPK1, IVD, LCLAT1,
LGALS13, LIPC, LIPE, LIPF, LIPG, LPCAT1, LPCAT3, LPCAT4, LPL, MECR, MOGAT1, MOGAT2, MOGAT3, NUDT19, NUDT7, PECR, PLA2G10, PLA2G12A, PLA2G1B, PLA2G2A, PLA2G2D, PLA2G2E, PLA2G2F, PLA2G3, PLA2G4A,
PLA2G4B, PLA2G4C, PLA2G4D, PLA2G4E, PLA2G4F, PLA2G5, PLA2G6, PLB1, PLIN2, PNLIP, PNLIPRP1, PNLIPRP2, PNLIPRP3, PNPLA2, PNPLA3, PNPLA4, PNPLA6, PNPLA8, PPARA, PPARD, PPARG, SCD, SLC27A1, SLC27A2, SLC27A3,
SLC27A4, SLC27A5, SLC27A6, SOAT1, SOAT2, TRMO

Gene list: Heptadecanoyl CoA
A long-chain fatty acyl-CoA that results from the formal condensation of the thiol group of coenzyme A with the carboxy group of heptadecanoic acid, (Chemical Entities of Biological Interest Ontology, CHEBI_74397)
Link: http://www.hmdb.ca/metabolites/HMDB06497
